Organism: Homo sapiens
Source: miEAA, miRTarBase mature

microRNAs (116):
- hsa-miR-1184
- hsa-miR-1247-3p
- hsa-miR-1262
- hsa-miR-1273h-5p
- hsa-miR-129-5p
- hsa-miR-1304-3p
- hsa-miR-1306-5p
- hsa-miR-135a-5p
- hsa-miR-135b-5p
- hsa-miR-149-3p
- hsa-miR-1587
- hsa-miR-1976
- hsa-miR-199a-5p
- hsa-miR-199b-5p
- hsa-miR-203b-3p
- hsa-miR-219b-3p
- hsa-miR-24-3p
- hsa-miR-25-3p
- hsa-miR-302f
- hsa-miR-30b-3p
- hsa-miR-30c-1-3p
- hsa-miR-30c-2-3p
- hsa-miR-3157-5p
- hsa-miR-3191-5p
- hsa-miR-32-5p
- hsa-miR-325
- hsa-miR-3620-5p
- hsa-miR-363-3p
- hsa-miR-367-3p
- hsa-miR-3672
- hsa-miR-3675-3p
- hsa-miR-3689a-3p
- hsa-miR-3689b-3p
- hsa-miR-3689c
- hsa-miR-3689d
- hsa-miR-370-3p
- hsa-miR-3714
- hsa-miR-377-5p
- hsa-miR-3977
- hsa-miR-4279
- hsa-miR-4284
- hsa-miR-4302
- hsa-miR-4325
- hsa-miR-4418
- hsa-miR-4437
- hsa-miR-4504
- hsa-miR-4524a-3p
- hsa-miR-455-3p
- hsa-miR-4674
- hsa-miR-4684-5p
- hsa-miR-4701-3p
- hsa-miR-4714-3p
- hsa-miR-4722-3p
- hsa-miR-4722-5p
- hsa-miR-4728-5p
- hsa-miR-4768-3p
- hsa-miR-4768-5p
- hsa-miR-4797-5p
- hsa-miR-498-5p
- hsa-miR-5007-5p
- hsa-miR-508-5p
- hsa-miR-509-3-5p
- hsa-miR-509-5p
- hsa-miR-548c-3p
- hsa-miR-5583-3p
- hsa-miR-5694
- hsa-miR-605-3p
- hsa-miR-6086
- hsa-miR-6134
- hsa-miR-635
- hsa-miR-6499-3p
- hsa-miR-6512-3p
- hsa-miR-6516-5p
- hsa-miR-661
- hsa-miR-6720-5p
- hsa-miR-6727-3p
- hsa-miR-6736-5p
- hsa-miR-6742-3p
- hsa-miR-6747-3p
- hsa-miR-6774-5p
- hsa-miR-6776-5p
- hsa-miR-6779-5p
- hsa-miR-6780a-5p
- hsa-miR-6785-5p
- hsa-miR-6788-5p
- hsa-miR-6791-3p
- hsa-miR-6799-5p
- hsa-miR-6807-5p
- hsa-miR-6808-5p
- hsa-miR-6809-3p
- hsa-miR-6829-3p
- hsa-miR-6830-3p
- hsa-miR-6833-3p
- hsa-miR-6849-3p
- hsa-miR-6851-5p
- hsa-miR-6864-3p
- hsa-miR-6880-5p
- hsa-miR-6883-5p
- hsa-miR-6890-3p
- hsa-miR-6893-3p
- hsa-miR-6893-5p
- hsa-miR-7106-5p
- hsa-miR-7156-3p
- hsa-miR-7158-3p
- hsa-miR-766-3p
- hsa-miR-7703
- hsa-miR-7847-3p
- hsa-miR-7975
- hsa-miR-8055
- hsa-miR-8062
- hsa-miR-887-5p
- hsa-miR-889-5p
- hsa-miR-924
- hsa-miR-92a-3p
- hsa-miR-92b-3p
- hsa-miR-940

microRNA set: LAX1
